GO term: intestinal type I enteroendocrine cell differentiation
Species: Bos taurus
Database: Gene Ontology annotations
Description: The process in which relatively unspecialized cells acquire specialized structural and/or functional features of an intestinal type I enteroendocrine cell. Intestinal type I enteroendocrine cells are found in the duodenum and jejunum and secrete cholecystokinin.
Identifier: GO:7770022
Synonyms: CCK cell differentiation
Parent terms: is a enteroendocrine cell differentiation; is a intestinal epithelial cell differentiation
Aspect: biological process
Evidence codes: IEA electronic annotation

Genes annotated directly (1):
- ARX (aristaless related homeobox): involved in, IEA
